Organism: Mus musculus
Source: miEAA, miRTarBase mature

microRNAs (1):
mmu-miR-124-5p

microRNA set: Vax2
